Gene list: Klinefelter Syndrome
Species: Homo sapiens
Database: Harmonizome dataset DisGeNET Gene-Disease Associations
Link: https://www.disgenet.org/browser/0/1/0/C0022735
Set type: disease
Association: gene-disease associations curated from genetic association studies
Measurement: genetic association by data aggregation from genome-wide association and other genetic association studies

Genes (142):
PROP1 CTLA4 LHCGR MT-ND6 CYP19A1 POLR3A TUBB3 FGF17 IQCB1 WDR11 KLK3 JTB EBP FGF10 SRY PROS1 PCDH19 ESRRB AXL MUL1 DLK1 RABGAP1L VTN GPER1 PDE5A
AFP ASCC1 CP KRT18 CFTR LHB BRCA2 PSAT1 MPZ IL1RAPL1 F2 SOST BRD2 GNRH1 AURKC CHD7 PRL SOAT1 ANOS1 IL4 INHA AOC1 TAC3 JAK2 LEPR
TNFSF11 AR UCHL1 RAD9A PMP22 SOX2 SEMA3A FGF8 SLC6A8 NRP2 MSTN STS FGF2 SOX9 FGF9 QPCT NR1I2 MC4R GK SHBG SHOX PTHLH INSL3 F2R IGSF10
MTHFR PRKN NR5A1 NEUROG3 WDHD1 CD40 FSHB LEP NSMF GGN FGF3 BECN1 SLC52A2 AZGP1 INHBA F5 NDN TYRO3 NFKB1 IKBKG PROK2 IGF1 DAZ1 TACR3 FMR1
MAOA ARHGEF7 STAR CBLL2 PROKR2 FGFR1 CD274 ESR2 KISS1 NRP1 SST PLAG1 HENMT1 USH2A LDOC1 TRH KDM6A POLR3B NPEPPS POMC EPO KDM5C GH1 NR0B1 CCDC141
PNPLA6 KISS1R BBS1 SERPINE1 GJA1 SERPINA1 RNF216 SERPINA4 VAMP7 G3BP1 TLR7 S100A4 GNRHR KCNJ11 OTC MECP2 AMH
